T-B+NK- severe combined immunodeficiency due to gamma chain deficiency
Homo sapiens, Orphanet rare diseases and associated genes

Severe combined immunodeficiency (SCID) due to gamma chain deficiency, also called SCID-X1, is a form of SCID characterized by severe and recurrent infections, associated with diarrhea and failure to thrive.

Identifier: ORPHA:276
Parent terms: is a T-B+NK- severe combined immunodeficiency; is a T-B+ severe combined immunodeficiency

Associated genes (1):
- IL2RG (interleukin 2 receptor subunit gamma): disease-causing germline mutation(s)
